Organism: Homo sapiens
Source: Enrichr library CCLE Proteomics 2020
Set type: proteins with high abundance in a cell line or tissue by mass spectrometry
Resource: https://portals.broadinstitute.org/ccle

Genes (773):
DUSP3, TUT4, PCYOX1, NUDT10, SOSTDC1, PNISR, DTNB, ADCY10, DDX23, ALDH7A1, IRF2BP2, CTR9, CENPH, POFUT1, RBM4, RCOR1, GLMN, TXNL4A, CHERP, FSIP2, RNF2, ZNF318, NXT1, B4GALNT1, DLGAP1,
IGF2BP1, BCKDK, FKBP9, NSMCE4A, TWSG1, HNRNPR, ZDHHC4, GLO1, PPP1R9B, EHMT1, SCARF2, DDX49, MPHOSPH10, CCDC43, COPS6, NSMCE3, PACS2, NUP35, TRPC6, NKAP, ZC3H11A, CCDC71, MSANTD2, WDSUB1, MAGED1,
POLR1F, UTP14A, UBN1, TUBB2B, DHX8, KMT2A, IMP4, PWWP2B, SEPTIN6, ROMO1, TRRAP, ANKRD40, UTP4, MNAT1, SNRNP27, SNRNP70, THOC1, SF1, MFAP1, EXOSC7, SPTB, MED4, SF3B1, RMND5B, MEAF6,
CDR2L, MECP2, SHROOM3, PTDSS2, STAMBP, GPATCH1, POLR2D, SOS1, TM7SF2, ZNF146, PLEKHG1, DHX37, PPP4R2, DPP10, PIP5K1A, WDR43, WDR19, MED20, TAF8, BUD13, SMCHD1, REXO4, JADE1, APPBP2, ZFP64,
MED7, CHTOP, ABCF1, PRPF4, MINDY1, DCAF12L1, CMTR1, PHF8, H2AC4, BPHL, TARDBP, ZNF532, CDK13, NIT1, AKAP5, RBMX2, BMS1, HS2ST1, ZNF174, CAMSAP2, RAB6C, CDC73, SMG9, CEBPZ, ZNF800,
RPAP2, NUP160, SOX1, ABL2, RTCA, PRMT9, KAT7, ILF3, CEP68, AKAP17A, ESF1, ZC3HC1, MYO3A, TAF1D, UTP3, ZKSCAN8, NXF1, TASOR, CELF1, SUMO1, MOGS, MSRB3, KLHL20, NUP107, TDRP,
PRKAR2B, EFTUD2, TP53I3, ALDH1A1, MBTPS2, CCNL2, PEX14, SLC25A30, PLXNA4, SUPT20H, POGLUT3, MARCKSL1, NOL11, CREB3L1, TNRC6C, CADM1, UBTD2, PREB, MED14, THOC3, VMP1, TAF6, B3GALT6, EML1, HIF1A,
NT5C3B, NUP214, SPRY1, PRCP, CPT1C, TPR, ACTR1B, NOL6, ZBTB35, ZBTB41, ADGRL1, XAB2, SLC66A2, PEX26, WDR25, ASPNAT, COIL, THOC6, BRD2, IFT27, FAAP100, ALG8, ZNF711, CDK11A, HEATR1,
ACOT13, RYR1, CSTF1, PAF1, SF3B3, POLR1H, NOC4L, AS3MT, IFT122, PPP1R12A, RAB33B, FMNL2, GIMAP1, CCDC137, CMC2, CXXC1, PHC1, PPIL1, PLEKHH3, CRNKL1, ATP13A2, ORC1, SON, SETD1B, POM121C,
EPDR1, PWP2, UTP15, PHF20, PRPF40A, USP30, SAMD1, H2BC14, H1-0, SLC25A17, SLC11A2, NUP205, GON4L, EPSTI1, SCP2, HNRNPA0, PNO1, RAC3, RSAD1, SNRPE, POLDIP3, TBL3, ABCA7, RBMXL1, HSPA2,
SLC9A6, SOX4, PLEKHG4B, MCUR1, LMBR1, CENPK, PDCD11, NME4, TAF9B, ABCG1, SMC5, FXN, MED9, HAX1, MACF1, BOC, NUP37, HNRNPA1, RSF1, MLLT1, UCHL1, SLIT2, RSBN1, RBM20, SAFB,
THOC7, EXOSC5, POLR2E, VAMP4, TSLIG2, SNU13, BTN2A1, CDC5L, FAHD1, GPC4, PRP4K, RRP1, IWS1, NUDT21, MTFR1L, KIF13A, TADA2A, RCOR3, NUP133, DBN1, SIRAL1, KHDRBS1, GTF3C4, ZCCHC17, NUP42,
CCNQ, RNF150, TFIP11, POMGNT2, PGGHG, PNN, C19orf47, FZD2, CELF2, RNPS1, ZBTB2, SP4, KLHL7, SLC35D1, SUGP2, UBE2O, IGF2BP2, VPS13A, ZMAT5, ERBB4, SNRNP40, CCDC60, DDX52, UBTF, FAHD2B,
VDAC3, MMACHC, CDK10, RUFY3, HP1BP3, PPIG, RECQL5, TBC1D32, MYOM2, HEMK2, FAM171A2, TMEM41B, CNTNAP1, DHX9, MOV10, TBC1D25, TAF3, GALNT16, HGSNAT, VMA21, ATRX, ARID4B, SFMBT1, MEX3D, SETD2,
CPNE5, HIP1, GTF2H2, ZNF106, NLN, NR2F1, KCTD18, NDUFAF7, RAB33A, SRBD1, SGF29, KSR2, TIMM8A, GTF3C1, ELAVL1, DPP8, CPSF1, CTPS2, SEMA3A, CCAR1, UTP11, NIPSNAP2, LIPT1, SRSF6, IGF2BP3,
FOXK2, ALG6, SF3A1, RRP8, TAF5L, RFC1, AMDHD1, SIRT3, SLC25A29, MBIP, COX20, ZRSR2, ANKRD12, SRRT, CMSS1, THOC5, TYR, AFG3L2, ZFP90, ATP11C, NUP188, RFX1, SLC38A12, GAR1, COL11A1,
BSG, POM121, GPRIN2, RBM15, ZNF277, CACHD1, ITGB1BP1, TRA2A, LAMA4, DCAF13, PDE3B, CENPV, UQCC6, ZNF496, XPO6, NEMP1, WDR12, ZDHHC6, CNNM3, TRAPPC11, HNRNPH1, UTP6, TOMM40L, TPST1, CLK1,
SLC35F2, TRMT1L, HMGN4, RBBP5, EXOSC4, NPRL3, SULF1, HNRNPU, PNMA8A, PIP4K2B, PCGF2, SPTY2D1, SENP2, BCORL1, CCDC106, LENG8, TMT1B, POLR2L, CHST6, HOXC11, CPSF3, IQSEC2, SAMD4B, TRMT11, ZNF280C,
WDR3, MAD1L1, SYMPK, RRP1B, BRMS1, CEP131, H2AC18, H3-3A, U2AF2, CLDN18, AAAS, MICB, GTF2H5, DGKH, RANBP2, WDCP, NISCH, RNPC3, PCGF3, BRPF3, RPN2, NIPSNAP1, FUBP1, SMARCA1, MFAP3,
SLC25A26, ZNF638, ALDH1A2, SAP130, DAXX, CYB5B, ISY1, BPTF, HMGXB4, ZSCAN18, ZNF608, CDK12, MYH3, DYM, TRA2B, JAM3, NUP93, AKR1C4, WDR36, DCAKD, RBM19, RRP7A, TENM2, TCEAL9, SPTA1,
TIMCC, RNF141, MEX3C, CPSF7, CWC22, CLCA2, CDK11B, ELOA, GALNT11, KIAA0586, GTF2I, PEX6, XIRP2, MAGOHB, VPS13B, REEP1, ARB2A, TENM3, DDX42, NDST2, ESM1, CSF2RA, TMEM126A, SLX4, CDC16,
RBM34, CCNK, STARD7, POFUT4, RBM10, ALDH5A1, EIF2B5, NUP153, OSGEPL1, CDC40, RANGAP1, RAVER2, EPHA5, DYNC2I1, AQR, SNIP1, ZCRB1, ZMYM3, RBM14, SPINDOC, ABT1, LMAN2L, RPRD1A, NUCLEOLIN, UPK3B,
POLR2B, HNRNPC, ERCC2, GLE1, SRPK1, RCC1L, PIGM, RAD18, GCFC2, SNRPA1, PHRF1, RBM15B, NSMCE1, CLPB, BAG4, DHX40, PTRH2, RGPD5, KPNA2, ATXN7L1, DDHD2, NUP85, RBM45, CDK9, BRF2,
CSTF2, GTF3C5, NAIF1, MTA1, SEH1L, ABI2, YEATS2, TTC14, LEO1, ADRA2A, GATAD1, SOX3, LAMTOR1, SART1, TAF6L, CAAP1, RBBP6, POLR2J, NUP62, RBM25, CBX1, HTRA2, ZCCHC9, NUP58, PDCD7,
SFRP4, RRP9, CDH7, GTF2H1, SRRM2, BCLAF1, S100PBP, FKBP14, FZD8, YTHDC1, WRAP53, SUPT7L, GTF3C2, GDPD1, RAE1, NME3, MSL3, CPSF6, ZSCAN20, MTREX, DDX10, BOP1, FGF2, KRI1, NEXN,
CPSF2, ZKSCAN4, PPHLN1, TPMT, FKBP5, DHRS13, MED23, EXOSC3, FAM76B, CCDC88A, MYEF2, PUF60, NONO, TMEM177, SV2A, HNRNPM, AGO1, SETD1A, NSD3, KDM1B, MCM3AP, TMEM209, LRP4, DKC1, BCL2L14,
SRSF4, ALMS1, CBS, LSM11, SIRT5, MRPL55, DDX41, RBM28, IK, ABTB2, DDX5, PHF6, SNRPA, FMO3, ME2, NUDT11, NOP56, ARNT, ERCC3, LRIF1, MAP3K1, FAT4, FKBP8, AATF, CA14,
SYT13, MSL1, DPY30, GTF2H4, NSMCE2, BANP, ZBTB3, RBMX, ZCCHC7, TMEM35A, RETREG3, SALL1, MAP2, RPL7L1, SLC25A10, SGMS1, ATP6AP2, BYSL, EIF4E3, TECPR2, KANSL1, NOL7, TPP1, NUDT14, PHYH,
MAP4K4, MPHOSPH6, PGP, OGFOD3, MGA, SF3B6, EPOP, ZNF397, CPSF4, ENAH, POLR1B, ZNF346, WDR83, SCLT1, SCAI, ROR2, ADGRL2, ACOT7, DDX39B, DGLUCY, AHCTF1, HEBP1, TIA1, THOC2, PHF21A,
TRIP12, TUBB6, SMPD1, B3GAT3, H2BC11, GTF3C3, WDR33, BCLAF3, NUP155, LMO2, BEND3, ZNF827, SNRPC, UCKL1, HCCS, C18orf32, KPNB1, RBM7, PPP1CC, MUC19, ATP5MF-PTCD1, KAT2A, FGF1, SLC25A20, NDC1,
OSBPL10, NOC2L, NAXE, WDR75, MICOS10, C1D, NUP98, CWC25, NEO1, HEXIM1, CNNM2, EZH1, MTF2, NIPA1, TYRP1, PHF3, ZMYM4, KIF26A, SMC6, PIAS2, EXOSC1, AGPAT1, KANSL2

Set: NCIH522 LUNG TenPx22
